Organism: Caenorhabditis elegans
Source: WormEnrichr library Coexpression Predicted GO Biological Process 2018
Set type: genes predicted for the term from their co-expression with genes already linked to it

Genes (200):
aat-5, abts-3, ace-1, acr-19, acy-1, aex-6, avr-14, avr-15, C01C4.3, C37C3.12, C38C3.4, cal-1, cal-2, cal-4, cal-5, cal-8, camt-1, casy-1, ccb-1, ccch-1, cdk-14, cdka-1, ceh-18, cex-1, cex-2,
cka-2, ckk-1, ckr-2, clip-1, cmk-1, cpna-5, cpx-1, crh-1, cri-2, crtc-1, dbl-1, dhhc-2, dlc-2, dlc-3, dlk-1, dop-1, dop-2, dop-3, dop-5, dyc-1, E02A10.3, egl-15, egl-47, ets-9, F10E7.9,
F21D12.3, F36F2.1, F41C3.8, F55C10.5, faah-1, fbxl-1, fkh-9, flp-11, flp-13, flp-16, flp-17, flp-18, flp-20, flp-21, flp-22, flp-3, flp-7, flp-8, flp-9, fos-1, gar-2, gar-3, gid-2, glc-4, glr-5,
gnrr-4, gpa-14, gpa-2, gpa-3, gpa-7, gpc-1, gpcp-1, gstk-2, hlh-11, ins-1, ins-17, ins-18, ipp-5, ist-1, jnk-1, jph-1, jun-1, K07E1.1, kcnl-2, kin-1, kin-29, kin-36, klu-1, klu-2, kvs-1,
let-23, let-756, lgc-30, lgc-50, lgc-55, lin-18, lite-1, marc-5, mca-2, mec-2, mef-2, mlc-2, mup-2, nac-3, ncx-4, nhr-3, nhr-31, nlp-1, nlp-14, nlp-40, nlp-7, npr-22, npr-3, odr-2, odr-3,
olrn-1, pbo-5, pde-3, pde-4, pdfr-1, pkc-1, pkc-2, pqm-1, ptl-1, pxl-1, rab-3, rab-37, ras-1, rcan-1, rfip-1, rgs-3, saeg-1, scpl-1, sem-4, ser-4, skr-3, slc-36.5, sms-3, snf-11, sng-1,
snt-1, snt-3, snt-4, snt-5, sod-4, sol-1, sqst-2, sta-2, sup-18, svh-2, svh-5, swt-1, tag-180, tag-243, tax-6, timp-1, tnc-2, tni-4, tnt-4, tom-1, tpa-1, trp-1, tsp-15, twk-13, twk-17,
twk-18, twk-24, twk-43, twk-7, twk-8, twk-9, unc-103, unc-13, unc-17, unc-36, unc-41, unc-43, unc-47, unc-49, unc-58, unc-77, unc-87, unc-9, unc-96, vamp-8, vha-5, Y42A5A.1, Y43C5A.3, Y4C6B.2, Y65B4A.2

Gene list: peptidyl-tyrosine dephosphorylation (GO:0035335)
